ZNF132 (zinc finger protein 132)
Homo sapiens, ChEA3 tissue library, all tissues

Content: genes co-expressed with the factor in samples of this tissue

Co-expressed genes (300):
NANOGP2 MED28P1 HSD3BP5 CABCOCO1 ODAD2P1 ZNF432 PGAM1P4 CCDC198 EIF1P4 RP11-33B1.1 RP11-452K12.6 ANKAR RP11-684B2.3 CYP4F32P ZNF804B FBXW11P1 HNRNPCL4 ANKDD1B RP3-425C14.6 OR11N1P RP11-327P2.7 TTC8 ZNF461 IFNW1 RP11-539G18.1
LEUTX MBD3L2 UNC80 PRSS58 DLX6 GPRASP1 SMIM10L2A SSBP2 MBD3L3 AURKC ITFG1 PRAMEF5 PRAMEF4 UBE2G1 C2orf15 INVS FKBP6 BRINP3 NOXRED1 RPL5P20 DLX1 RP1-21O18.3 NXPH1 PRAMEF11 KCNS2
PRAMEF25 RNF2 RPS2P32 PRAMEF14 RP11-321E2.13 ZSCAN4 PKD1L3 FAM76B FOXR1 RP11-210N13.1 CEACAM19 PLPBP RP11-57B24.1 PRAMEF22 RP11-17M15.2 BBOF1 RP11-585F1.6 HMBOX1 FAM169A CCNB3 DMRTB1 TERF1P2 ZP3RP AFG3L2 TSG101
ZSCAN5B AC005189.6 RIIAD1 DMRTC2 ZNF229 ZNF8-ERVK3-1 GAS2 RP13-582O9.6 SETMAR CBLL1 YWHAQ SHLD2 RPL7P17 FBXO11 CLASP2 MAGED1 PCDHA6 RP13-210D15.8 TMPRSS11GP IFT46 HNRNPDL ZNF727 ENPP5 DUXA C18orf32
SSC4D CH507-396I9.7 RP11-34P1.2 ANAPC10P1 SPRYD7 ZNF569 RP11-724O16.1 HSDL1 ARL1 ZNF426 HDGFL1 WASF1 RGMB ALKBH1 PABPN1L CTB-25J19.1 DDX5 IQCJ FBXO25 CXXC4 WDR47 CLCNKB ZDHHC21 SESN1 FBXL2
RP11-728C8.1 HNRNPH1P3 AC007618.3 SGK1 PRAMEF15 KCNMB2 SLC35A5 TBCK C6orf15 RND3 HNRNPCL2 ZNF84 PTK2 HNRNPCL1 SPDYA PGBD1 NCBP1 AC138649.1 KLHL28 WDR19 GOLPH3L HSF2 GTF2IP14 ANKMY2 FOXD4L4
ZSCAN26 C18orf63 TEX13D DDX4 RBM46 HCN3 FEZ1 KHDC3L OXSM RP11-49K24.5 LRP5L OSCP1 IGLL3P AC009961.5 KCTD7 ACTL6B UBR1 ZFP2 SLC6A5 NREP TVP23CP2 FGF14 RAB6C-AS1 PSPHP1 FCF1P2
CEP57 TEX9 MYNN ZCWPW1 HEPN1 CFAP65 ZNF594 DLD DNAAF8 KANSL1 ELAC1 DZIP3 PDE8B INA LRRC49 AC069213.4 ZP4 C1orf216 TPRXL DLX2 LIN7C ZNF25 PRAMEF6 PIGU SNX13
ZNF214 RP4-673D20.3 RIMBP3B SPAG6 NLGN3 PPIL4 RP4-700A9.1 POMZP3 LL0XNC01-116E7.4 FAM187A DPPA5 MRTFB GUSBP9 SGIP1 GDF9 VEZF1 JAM3 SPOPL CDK4P1 ZNF160 PIK3R3 AC243734.1 FHL5 GDAP1 IPO9
TUBG2 CCDC77 HNRNPA1P14 KIFAP3 KLF17 ZFP41 TIAM1 ACTL8 RP11-488L18.6 AC019070.1 FBXO21 KHDRBS2 IL17B ZNF770 RBSN RBMXP4 FAM197Y8 CTD-2521M24.13 ZBTB33 CCDC90B ADAD1 ZNF260 RP3-472M2.2 TMEM210 ERVK3-1
APOBEC4 COX6A1P2 RP11-956A19.1 DDX56 COP1 RP3-509I19.1 FOSL1P1 ATR COL9A1 NANOGNB C6orf62 DNAJB4 PRAMEF19 CCP110 CFAP58 RPL21P23 TPGS2 CSNK2A1 UBE2Q2P16 RDH8 TP53RK EIF4HP2 DNAJA4 HSD3BP4 EEF1GP7
RP11-15K19.2 C2orf81 N4BP2L2 CLBA1 DYNC2I1 CRHR2 DNALI1 MLLT11 TPRX1 ZNF37BP TTC3 SLF2 GPATCH11 WDR49 GPR155 ADARB2 FAM228A PRAMEF1 LCLAT1 EFCAB7 RP3-408N23.4 DNAJB13 OLFML1 OOEP TULP3
